# Dcp2

Organism: Mus musculus
Source: miEAA, NPInter mature

microRNAs (12):
mmu-miR-135a-5p, mmu-miR-135b-5p, mmu-miR-1a-3p, mmu-miR-206-3p, mmu-miR-24-1-5p, mmu-miR-5124b, mmu-miR-6349, mmu-miR-6361, mmu-miR-6369, mmu-miR-6382, mmu-miR-6410, mmu-miR-6413
